# ACGUGCG

Organism: Mus musculus
Source: miEAA, miRBase Seed family mature

microRNAs (1):
mmu-miR-6907-3p
